GO term: glutathione specific gamma-glutamylcyclotransferase activity
Species: Drosophila melanogaster
Database: Gene Ontology annotations
Description: Catalysis of the reaction: glutathione = 5-oxoproline + L-cysteinylglycine.
Identifier: GO:0061928
Parent terms: is a amidine-lyase activity
Aspect: molecular function
Evidence codes: IBA biological aspect of ancestor; IEA electronic annotation; ISS sequence or structural similarity

Genes annotated directly (2):
- CG10365 (uncharacterized protein): enables, IEA; ISS; IBA
- CG2540 (uncharacterized protein): enables, IEA; ISS; IBA
